Compound: 2-TERT-BUTYLPHENOL
Species: Homo sapiens
Database: DSigDB
Evidence: ChEMBL activity

Targets (1):
- ALDH1A1 (aldehyde dehydrogenase 1 family member A1): Potency 31622.8 nM
